Organism: Arabidopsis thaliana
Source: Gene Ontology annotations
Aspect: molecular function
Evidence codes: IBA biological aspect of ancestor; IDA direct assay; IEA electronic annotation

Genes annotated directly (1):
- BAN (NAD(P)-binding Rossmann-fold superfamily protein): enables, IDA PMID:12532018; IEA; IBA

GO term: anthocyanidin reductase activity
Catalysis of the reaction: a flavan-3-ol + 2 NAD(P)+ = an anthocyanidin + 2 NAD(P)H + H+.
Identifier: GO:0033729
Parent terms: is a oxidoreductase activity, acting on the CH-CH group of donors, NAD or NADP as acceptor
